Organism: Homo sapiens
Source: Harmonizome dataset DrugBank Drug Targets
Set type: drug
Association: protein-drug associations by manual literature curation
Measurement: association by literature curation

Genes (5):
BLVRB, MAOA, MTHFR, RFK, SLC22A6

Set: Riboflavin
D-Ribitol in which the hydroxy group at position 5 is substituted by a 7,8-dimethyl-2,4-dioxo-3,4-dihydrobenzo[g]pteridin-10(2H)-yl moiety. It is a nutritional factor found in milk, eggs, malted barley, liver, kidney, heart, and leafy vegetables, but the richest natural source is yeast. The free form occurs only in the retina of the eye, in whey, and in urine; its principal forms in tissues and cells are as flavin mononucleotide and flavin-adenine dinucleotide. (Chemical Entities of Biological Interest Ontology, CHEBI_17015)
Link: http://www.drugbank.ca/drugs/DB00140
